GO term: phosphorelay response regulator activity
Species: Escherichia coli K-12
Database: Gene Ontology annotations
Description: Responds to a phosphorelay sensor to initiate a change in cell state or activity. The activity of the response regulator is regulated by transfer of a phosphate from a histidine residue in the sensor, to an aspartate residue in the response regulator. Many but not all response regulators act as transcriptional regulators to elicit a response.
Identifier: GO:0000156
Parent terms: is a molecular transducer activity
Aspect: molecular function
Evidence codes: IBA biological aspect of ancestor; IDA direct assay; IEA electronic annotation; IMP mutant phenotype

Genes annotated directly (17):
- btsR (DNA-binding transcriptional dual regulator BtsR): enables, IEA; IBA
- torR (DNA-binding transcriptional dual regulator TorR): enables, IDA PMID:8083154; IBA; IEA
- igaA (inner membrane protein involved in phosphorelay system): enables, IMP PMID:29852010
- arcA (DNA-binding transcriptional dual regulator ArcA): enables, IDA PMID:1512197; IBA; IEA
- phoB (DNA-binding transcriptional dual regulator PhoB): enables, IEA; IBA
- glnG (DNA-binding transcriptional dual regulator NtrC): enables, IEA
- cheB (protein-glutamate methylesterase/protein glutamine deamidase): enables, IDA PMID:2188960; IEA
- uvrY (DNA-binding transcriptional activator UvrY): enables, IDA PMID:11022030
- zraR (DNA-binding transcriptional activator ZraR): enables, IDA PMID:15522865
- cheY (chemotaxis protein CheY): enables, IDA PMID:16176121; IDA PMID:1737035; IDA PMID:2404281; IBA
- basR (DNA-binding transcriptional dual regulator BasR): enables, IDA PMID:15522865; IBA
- ompR (DNA-binding transcriptional dual regulator OmpR): enables, IDA PMID:2558046; IBA
- glrR (DNA-binding transcriptional activator GlrR): enables, IMP PMID:19843219
- pyrR (DNA-binding transcriptional activator PyrR): enables, IEA; IBA
- cpxR (DNA-binding transcriptional dual regulator CpxR): enables, IDA PMID:16176121; IBA
- prpR (DNA-binding transcriptional dual regulator PrpR): enables, IEA
- dpiA (DNA-binding transcriptional dual regulator DpiA): enables, IDA PMID:18997424; IDA PMID:19202292; IBA

Genes annotated directly: enables, IBA (12):
- baeR (DNA-binding transcriptional activator BaeR)
- cadC (DNA-binding transcriptional activator CadC)
- creB (DNA-binding transcriptional regulator CreB)
- cusR (DNA-binding transcriptional activator CusR)
- dcuR (DNA-binding transcriptional activator DcuR)
- glrK (histidine kinase GlrK)
- hprR (DNA-binding transcriptional dual regulator HprR)
- kdpE (DNA-binding transcriptional dual regulator KdpE)
- phoP (DNA-binding transcriptional dual regulator PhoP)
- qseB (DNA-binding transcriptional activator QseB)
- rssB (regulator of RpoS)
- rstA (DNA-binding transcriptional regulator RstA)
